GO term: protein-containing complex binding (part 1 of 2)
Species: Rattus norvegicus
Database: Gene Ontology annotations
Description: Binding to a macromolecular complex.
Identifier: GO:0044877
Synonyms: protein complex binding
Parent terms: is a binding
Child terms with annotated genes: complement component C1q complex binding (10); type I interferon receptor binding (9); integrin binding (138); collagen binding (71); anaphase-promoting complex binding (8); immunoglobulin binding (29); MHC protein complex binding (19); spectrin binding (31); nucleosome binding (63); G-protein beta/gamma-subunit complex binding (27); mismatch repair complex binding (11); heterotrimeric G-protein binding (8); Fc-gamma receptor I complex binding (3); AP-2 adaptor complex binding (12); AP-1 adaptor complex binding (7); AP-3 adaptor complex binding (28); mediator complex binding (5); BLOC-2 complex binding (1); T cell receptor binding (14); ribonucleoprotein complex binding (201); activin binding (11); actin filament binding (199); transcription factor TFIIH holo complex binding (1); NuA4 histone acetyltransferase complex binding (1); TAP complex binding (2); oligosaccharyltransferase complex binding (6); BBSome binding (2); GARP complex binding (1); TSC1-TSC2 complex binding (1); fibrinogen binding (7); proteasome binding (20); dynein complex binding (23); protein-lipid complex binding (33); Arp2/3 complex binding (15); GATOR1 complex binding (1); IkappaB kinase complex binding (2); Sec61 translocon complex binding (1); P-TEFb complex binding (4); intraciliary transport particle A binding (3); intraciliary transport particle B binding (8); NuRD complex binding (3); mitochondrial proton-transporting ATP synthase complex binding (2); mRNA cap binding complex binding (4); BAT3 complex binding (4); beta-catenin destruction complex binding (2); TORC2 complex binding (9); proteasome core complex binding (1); proteasome regulatory particle binding (2); retromer complex binding (9); SCF ubiquitin ligase complex binding (1); CCR4-NOT complex binding (5); exon-exon junction complex binding (1)
Aspect: molecular function
Further genes annotated only to more specific terms: 900
Evidence codes: IBA biological aspect of ancestor; IDA direct assay; IEA electronic annotation; IMP mutant phenotype; IPI physical interaction; ISO sequence orthology; ISS sequence or structural similarity; TAS traceable author statement

Genes annotated directly (477):
- Myc: enables, IPI with Max PMID:17341548; ISS; ISO
- Nefh: enables, IDA PMID:9388258
- Dnm2: enables, IDA PMID:17257598
- Prkag1: enables, IDA PMID:14511394
- Ocm: enables, IDA PMID:15323551
- Vps33a: enables, IPI with RGD:1317575, RGD:1323077 PMID:11382755
- Cdk5rap2: enables, IDA PMID:10721722
- Apex1: enables, IPI with Hif1a, Ep300 PMID:15084519
- Atp5me: enables, IDA PMID:1429613
- Mlc1: enables, ISS; IEA; ISO
- Actn4: enables, IPI with Nphs1 PMID:15331416; IEA
- Map3k1: enables, IDA PMID:11784851
- Pdp1: enables, IMP PMID:15210124
- Traf2: enables, IPI with Bcl10, Birc3 PMID:12786973; IPI with Tnfrsf1a, Tradd PMID:15590916; IEA; ISO
- Chrna4: enables, IDA PMID:20796176
- Itga2: enables, IMP PMID:17118629; IDA PMID:18234883; IDA PMID:19027888; IDA PMID:9388237; 2 more
- Aldoc: enables, IDA PMID:2188264
- Dynll2: enables, IDA PMID:17965411
- Ncoa1: enables, IPI with Rarb, Rxra, Ncoa2 PMID:15234273
- C8a: enables, IPI with C8g, C8b PMID:3312411
- Slc3a1: enables, IDA PMID:7628645
- Tubb5: enables, IDA PMID:18220421
- Rims2: enables, IDA PMID:16732694
- Ywhaz: enables, IPI with Clic4, Dnm1 PMID:11563969
- Vcp: enables, IPI with Ufd1, Nploc4 PMID:10811609
- Panx1: enables, IMP PMID:14597722
- Myo5a: enables, IDA PMID:16030255
- Mff: enables, IPI with Bcl2l1, Dnm1l, Clta PMID:23792689
- Rbx1: enables, IPI with Cul2, Vhl, Eloc, Elob PMID:10213691
- Jup: enables, IPI with Ctnna1, Cdh2 PMID:8834786
- Itga6: enables, IDA PMID:13130099
- Kcnn1 (potassium calcium-activated channel subfamily N member 1): enables, IMP PMID:14559917
- Nog: enables, IDA PMID:15199066
- Lrp2: enables, IPI with Slc34a1 PMID:21372499
- Kif3a: enables, IPI with Apc, Pard3 PMID:15556865; IEA
- Nefm (neurofilament medium chain): enables, IDA PMID:9388258
- Hadhb: enables, IMP PMID:20132223
- Tsc2: enables, IPI with RGD:736947 PMID:15093748
- Itpr3 (inositol 1,4,5-trisphosphate receptor, type 3): enables, IDA PMID:10694253
- Dynll1: enables, IDA PMID:17965411
- Itgal: enables, IPI with Itgb2, Icam1 PMID:10556544; IPI with Itgb2 PMID:1672643
- Cdk5rap3: enables, IDA PMID:10721722
- Atp5f1e: enables, IDA PMID:1429613
- Eno2: enables, IDA PMID:15041191; IDA PMID:7086434; IDA PMID:990313
- Panx2: enables, IMP PMID:14597722
- Tuba1a: enables, TAS PMID:12379108; ISO
- Hif1a: enables, IMP PMID:10559391; IDA PMID:11029639; IPI with Apex1, Ep300 PMID:15084519
- Anxa6: enables, IPI with Rasa1, Ptk2b PMID:10708762
- Itgb2: enables, IPI with Icam1, Itgal PMID:10556544; IPI with Itgam PMID:1672643; IPI with Itgal PMID:1672643; IPI with Itgad PMID:1672643
- Ncoa3: enables, IMP PMID:20132223
- Ap2a1: enables, IPI with Otof PMID:23719817; IPI with Ap2a2 PMID:23719817
- Sipa1l1: enables, IPI with Plk2 PMID:18723513
- Drd1: enables, IPI with Caly, Dlg4 PMID:22843680; IPI with Drd2 PMID:22986162
- Fgfr1: enables, IPI with Frs2, Pdgfrb PMID:19339244
- Opa1: enables, IDA PMID:20678484
- Nr1h4: enables, IDA PMID:11533040
- Atp5pb: enables, IDA PMID:10887193
- Tap1: enables, IDA PMID:11595746; IDA PMID:12047747
- Cpd: enables, IPI with Ppp2ca, Igbp1 PMID:15918796
- Tnfrsf1a: enables, IPI with Bag4, Tradd PMID:12786973; IPI with Traf2, Tradd PMID:15590916
- Casp3: enables, IPI with Fas, Casp8 PMID:17518537
- Hnrnpab: enables, IDA PMID:11154060
- Gchfr: enables, IDA PMID:11818540; IPI with Gch1 PMID:15448133; IDA PMID:9685352
- Pxn: enables, IPI with Tln1, Itgb1, Ptk2 PMID:16935300
- Lck: enables, IDA PMID:8104794
- Myh6: enables, IDA PMID:3693405; IEA
- Ap2b1: enables, IPI with Lrrn3 PMID:12297494
- Smarca4 (SWI/SNF related BAF chromatin remodeling complex subunit ATPase 4): enables, IDA PMID:9001244
- Kcnma1: enables, IPI with Adrb2, Akap5 PMID:15141163
- Zfp423: enables, IPI with Ebf1 PMID:9774661
- Pafah1b3 (platelet-activating factor acetylhydrolase 1b, catalytic subunit 3): enables, IPI with Pafah1b2 PMID:9660828
- Kcnip1: enables, IDA PMID:14980206
- Kcnh5: enables, IPI with Kcnh1 PMID:25008323
- Tab1: enables, IPI with Tgfbr1, Cd2ap PMID:16617054
- Suclg2: enables, IDA PMID:7430155
- Pdk2: enables, IDA PMID:12573248
- Ntsr2: enables, IPI with Ntsr1 PMID:17188644
- P2rx2: enables, IDA PMID:15313628; IDA PMID:17449665
- Adora1: enables, IPI with Adora2a PMID:16481441
- Birc2: enables, IPI with Ripk1, Traf2, Tnfrsf1a, Tradd PMID:15590916
- Bcl2l1: enables, IPI with Mff, Dnm1l, Clta PMID:23792689; IPI with Bax PMID:9356461; IPI with Bik PMID:9356461; IPI with Bak1 PMID:9356461
- Rps2: enables, IMP PMID:344063
- Dlg2 (discs large MAGUK scaffold protein 2): enables, IPI with Dlgap2 PMID:8755482
- Ugt1a6a: enables, IDA PMID:17965520
- Pdcl: enables, IDA PMID:12060742
- Raf1: enables, IPI with Braf PMID:16508002
- Bin1: enables, IPI with Amph PMID:9348539; IPI with Amph, Dnm1 PMID:9348539
- Uqcrbl1: enables, IDA PMID:12794875
- Med24: enables, IDA PMID:12189208
- Arhgap35 (Rho GTPase activating protein 35): enables, IDA PMID:2005883
- Palm2akap2: enables, IDA PMID:17081990
- Slc6a3: enables, IDA PMID:15056723
- Bcl2: enables, IPI with Bax PMID:9356461; IPI with Bik PMID:9356461; IPI with Bak1 PMID:9356461
- Atp5pf: enables, IDA PMID:1429613
- Fas: enables, IPI with Casp8 PMID:17518537
- Cdk5rap1 (CDK5RAP1 mitochondrial tRNA methylthiotransferase): enables, IDA PMID:10721722
- Grb2: enables, IDA PMID:15272025
- Uqcrc2: enables, IDA PMID:19166612
- Fadd: enables, IPI with Fas, Casp8 PMID:17518537
- Bhmt: enables, IDA PMID:17669278
- Nup62: enables, IPI with Nup54 PMID:22036567; IPI with Nup54, Nup58 PMID:24574455
- Chm (CHM Rab escort protein): enables, IPI with Rabggta, Rabggtb PMID:12620235
- Usf1: enables, IMP PMID:8576131; ISO
- Hbe2: enables, IDA PMID:8882731
- Ap2a2: enables, IPI with Ap2a1 PMID:23719817; IPI with Otof PMID:23719817
- Rab11fip3: enables, IDA PMID:11831846
- Itpr1 (inositol 1,4,5-trisphosphate receptor, type 1): enables, IDA PMID:15212990
- Txn2: enables, IPI with RGD:1351511, RGD:1552353 PMID:18452709
- Tmed10: enables, IDA PMID:10214941; IDA PMID:11739402
- Khdrbs1: enables, IDA PMID:12112020
- Ndel1: enables, IPI with Kif5a, Ywhae, Pafah1b1, Disc1 PMID:17202468
- Parva: enables, IDA PMID:17167118; IPI with Lims1, Ilk PMID:17934340
- Tap2: enables, IDA PMID:11595746; IDA PMID:12047747
- Atp5pd: enables, IDA PMID:1429613
- Tshr: enables, ISS; ISO
- Ngfr (nerve growth factor receptor): enables, IPI with Rtn4r, Amigo3 PMID:23613963
- Bax: enables, IPI with Hspd1 PMID:16579988; IPI with Bag3, Hspa4 PMID:21561597; IPI with Bcl2 PMID:9356461; IPI with Bcl2l1 PMID:9356461; 3 more
- Map2k1: enables, IPI with Hras, Braf, RGD:737237 PMID:15917294
- Otof: enables, IPI with Ap2a1 PMID:23719817; IPI with Ap2a2 PMID:23719817
- Napa: enables, IDA PMID:11931741; IDA (has input synaptobrevin 2-SNAP-25-syntaxin-1a complex; part of SNARE complex disassembly) PMID:23836889
- Txnrd2: enables, IDA PMID:14607844
- Myo1e: enables, IDA PMID:17257598; IEA
- Prkn (parkin RBR E3 ubiquitin protein ligase): enables, IDA PMID:12716939; IEA; ISO
- Pros1: enables, IDA PMID:7608128
- Eloc: enables, IPI with Rbx1, Cul2, Vhl, Elob PMID:10213691
- Dlg4: enables, IPI with Dlgap1, Shank1, Grip1, Sharpin PMID:11178875; IPI with Fyn, Grin2a, Src PMID:12618293; IPI with Grin2a, Src PMID:20197063; IPI with Drd1, Caly PMID:22843680
- Tubb4a: enables, IDA PMID:18220421
- Mcl1: enables, IPI with Bax PMID:9356461; IPI with Bik PMID:9356461; IPI with Bak1 PMID:9356461; IPI with Bok PMID:9356461
- Tef: enables, IDA PMID:1916262
- Ogt: enables, IDA PMID:1533623
- Grin2a: enables, IPI with Fyn, Src, Dlg4 PMID:12618293; IPI with Src, Dlg4 PMID:20197063; IDA PMID:21544205; IDA PMID:22493736
- Ywhae: enables, IPI with Kif5a, Pafah1b1, Ndel1, Disc1 PMID:17202468
- Pvalb: enables, IDA PMID:15323551
- Mmp9: enables, IDA PMID:16935996; IDA PMID:9732233
- Ndufa9: enables, IBA; ISO
- RT1-Bb: enables, IDA PMID:2465490
- Drd2: enables, IPI with Drd1 PMID:22986162
- Rarb: enables, IPI with Ncoa1, Rxra, Ncoa2 PMID:15234273
- Bcl2a1: enables, IPI with Bax PMID:9356461; IPI with Bik PMID:9356461; IPI with Bak1 PMID:9356461; IPI with Bok PMID:9356461
- Cdk4: enables, IPI with Ccnd1, Cdkn1a PMID:8651753
- Igf1r: enables, IDA PMID:15272025
- Tubb3: enables, IDA PMID:18220421
- Scfd1: enables, IDA (has input COG complex) PMID:19536132
- Ran: enables, IPI with Ranbp2, Kpnb1 PMID:9398662
- Ppp3cb: enables, IDA PMID:12135494
- Cdh2: enables, IPI with Akap5, Ctnnb1 PMID:15930126; IPI with Ctnna1, Jup PMID:8834786; IPI with Ctnna1, Ctnnb1 PMID:8834786
- Itga7: enables, IDA PMID:1315319
- Ptk2b: enables, IPI with Rasa1, Anxa6 PMID:10708762
- Cd63: enables, IDA PMID:18211905
- Capns1: enables, IPI with Capn2 PMID:7982961
- Srebf1: enables, IPI with Scap, RGD:1350460 PMID:19158095
- Dnm1l: enables, IPI with Mff, Bcl2l1, Clta PMID:23792689
- Chrnb4: enables, IDA PMID:20796176
- Itgb1: enables, IPI with Pxn, Tln1, Ptk2 PMID:16935300; IMP PMID:17118629; IPI with RGD:1321178 PMID:2223092; ISO
- Hgf: enables, IDA PMID:1826679
- Shc1: enables, IPI with Ppp2ca PMID:11884620; IPI with RGD:1353820 PMID:17274988
- Cntf (ciliary neurotrophic factor): enables, IPI with RGD:1344115, RGD:1354198, RGD:731409 PMID:8385113; ISO
- Maf (MAF bZIP transcription factor): enables, IDA PMID:9571165
- Vhl: enables, IPI with Rbx1, Cul2, Eloc, Elob PMID:10213691; IPI with RGD:733902, RGD:734149 PMID:9122164; IEA; ISO
- Kcnab2: enables, IPI with Prkcz, Sqstm1 PMID:10477520
- Grin2b: enables, IDA PMID:1350383; IDA PMID:21544205
- Sdcbp: enables, IPI with RGD:1317056 PMID:11152476
- P2rx1: enables, IDA PMID:15313628
- RT1-Ba: enables, IDA PMID:2465490
- Atp6v0d1: enables, IPI with Syp, Vamp2 PMID:8567678
- Kcnn3: enables, IMP PMID:14559917
- Kif5a: enables, IPI with Ywhae, Pafah1b1, Ndel1, Disc1 PMID:17202468
- Nr0b2: enables, IDA PMID:10648597
- Ctsl: enables, IPI with Ctsh, Ctsb, Pzp2 PMID:2470410
- Cog2: enables, IDA PMID:11980916
- Nefl: enables, IDA PMID:9388258
- Fyb1: enables, IPI with RGD:1557394, Lyn, Skap1 PMID:12681493
- Ppp1ca: enables, IPI with Ppp1cc, Ppp1r9a PMID:10504266
- Rxra: enables, IPI with Ncoa1, Rarb, Ncoa2 PMID:15234273
- Ccne1: enables, IPI with Cdkn1b, Cdkn1a, Cdk2 PMID:10952244
- C8g: enables, IPI with C8a, C8b PMID:3312411
- Glra1: enables, IDA PMID:15574743
- Nup54: enables, IDA PMID:22036567; IPI with Nup62 PMID:22036567; IPI with Nup62, Nup58 PMID:24574455; IDA PMID:26046439
- Ikbkb: enables, IPI with Ikbkg PMID:17419723
- Atp6v1b1: enables, IPI with Atp6v1e1, Nherf1 PMID:10748165
- Cask: enables, IPI with Nphs1 PMID:15331416
- Braf: enables, IPI with Hras, Map2k1, RGD:737237 PMID:15917294; IPI with Raf1 PMID:16508002
- Pi4k2a: enables, IDA PMID:18256276
- Map1b: enables, IDA PMID:2470876
- Cdkn1a: enables, IPI with Cdk4, Ccnd1 PMID:8651753; ISO
- Pdk1: enables, IDA PMID:12573248
- Nherf1: enables, IPI with Slc34a1, Ezr, Pdzk1 PMID:21372499
- Ccnd1: enables, IPI with Cdk4, Cdkn1a PMID:8651753
- Hbg1 (hemoglobin subunit gamma 1): enables, IDA PMID:8882731
- Med1: enables, IDA PMID:10037764; IEA; ISO
- Il4r: enables, TAS PMID:10703665
- Arnt: enables, IDA PMID:11029639
- Stk11: enables, IDA PMID:14511394; IPI with Cab39, Strada PMID:14511394
- Cnga2 (cyclic nucleotide gated channel subunit alpha 2): enables, IDA PMID:22786723
- Hcn2: enables, IPI with Fscn2, Hcn1 PMID:22948144
- Rxrb: enables, IDA PMID:1662118
- Hes1: enables, IDA PMID:11238932
- mt-Cytb: enables, IPI with Cyc1 PMID:6263624
- Muc4 (mucin 4, cell surface associated): enables, IDA PMID:20054827
- Nup58 (nucleoporin 58): enables, IDA PMID:22036567; IPI with Nup54, Nup62 PMID:24574455; IDA PMID:26046439
- Nfkbia: enables, IPI with Nr3c1, Rela PMID:12672265
- Ctnna1: enables, IPI with Jup, Cdh2 PMID:8834786; IPI with Cdh2, Ctnnb1 PMID:8834786
- Prkcz: enables, IPI with Kcnab2, Sqstm1 PMID:10477520; IPI with Prkcsh, Stxbp3 PMID:15707389
- Hspd1: enables, IPI with Bax PMID:16579988
- Met: enables, IDA PMID:17065554; IDA PMID:8833090
- Ppp1cc: enables, IPI with Ppp1ca, Ppp1r9a PMID:10504266
- Nr1h3: enables, IDA PMID:7935418
- Ddx39b: enables, IDA PMID:10220587
- Top1: enables, IDA PMID:2851418
- Hadha: enables, IMP PMID:20132223
- Kcne1: enables, IPI with RGD:1353354 PMID:20962273
- Bak1: enables, IPI with Bcl2 PMID:9356461; IPI with Bcl2l1 PMID:9356461; IPI with Mcl1 PMID:9356461; IPI with Bcl2a1 PMID:9356461; 1 more
- Tnnt2: enables, IPI with RGD:11434, Tnnc1 PMID:12501194
- Nfyb: enables, IDA PMID:7878029
- Cript: enables, IPI with Grin2b, Dlg2, Dlgap2 PMID:9581762
- Rest: enables, IDA PMID:10491605
- Bckdha: enables, IPI with Bckdhb PMID:3619032
- Cdkn1b: enables, IPI with Ccne1, Cdkn1a, Cdk2 PMID:10952244; ISO
- Ptk2 (protein tyrosine kinase 2): enables, IPI with Itgav, Itgb5 PMID:12912913; IPI with Pxn, Tln1, Itgb1 PMID:16935300
- Stxbp3 (syntaxin binding protein 3): enables, IPI with Prkcsh, Prkcz PMID:15707389
- Uqcrc1: enables, IDA PMID:12794875
- Fos: enables, IDA PMID:2105492; IPI with Jun PMID:9369238
- Tgfb2: enables, IDA PMID:18406405
- Cdk7: enables, IDA PMID:7885450; IDA PMID:9891058
- Pgf (placental growth factor): enables, IDA PMID:7706320
- Eno3: enables, IDA PMID:3893549
- Agap2 (ArfGAP with GTPase domain, ankyrin repeat and PH domain 2): enables, IPI with Gria2, Grip1 PMID:21847098
- Ezr: enables, IPI with Slc34a1, Nherf1, Pdzk1 PMID:21372499
- Rela: enables, IPI with Nr3c1, Nfkbia, Prkaca PMID:12672265
- Strn4: enables, IPI with Strn, Strn3 PMID:16445688; IEA; ISO
- Lyn: enables, IPI with RGD:1557394, Fyb1, Skap1 PMID:12681493; IDA PMID:17579026; IDA PMID:18234883; ISO
- Pzp2: enables, IPI with Ctsh, Ctsl, Ctsb PMID:2470410
- Lamb3: enables, IDA PMID:16608848
- Chrnb2: enables, IDA PMID:20796176
- Egfr: enables, IPI with Erbb2 PMID:16769812
- Kcnh2: enables, IDA PMID:11212207
- Grin1: enables, IPI with ComplexPortal:CPX-1134 (occurs in synaptic membrane; occurs in forebrain; positively regulates calcium ion transport into cytosol; occurs in synaptic membrane; occurs in forebrain) PMID:17308309; IDA PMID:21544205; IDA PMID:22493736
- Unc13a: enables, IDA PMID:16732694; IDA PMID:30893606
- Pdx1: enables, IPI with Pax6 PMID:10094480; IDA PMID:11756538; IDA PMID:15650027; IDA PMID:8524276
- Uqcrb: enables, IDA PMID:12794875
- Pdzk1: enables, IPI with Slc34a1, Ezr, Nherf1 PMID:21372499
- Myh7: enables, IDA PMID:3693405; IEA
- Bag4: enables, IPI with Tnfrsf1a, Tradd PMID:12786973
- Hspa4: enables, IPI with Bag3, Bax PMID:21561597
- Dmd (dystrophin): enables, IPI with Krt8, Krt19, Dag1 PMID:15247274
- Apbb1: enables, IPI with Kat5, RGD:736021 PMID:11441186
- Capn2: enables, IPI with Capns1 PMID:7982961
- Gria2: enables, IPI with Grip1, Agap2 PMID:21847098
- Kcnip2: enables, IDA PMID:15356203
- Nectin1: enables, IMP PMID:15328010
- Birc3: enables, IPI with Traf2, Bcl10 PMID:12786973
- Ufd1: enables, IPI with Nploc4, Vcp PMID:10811609
- Sh2b3: enables, IDA PMID:8524815
- Exoc4: enables, IDA PMID:16478790; IDA PMID:16601687; IDA PMID:19383721
- Itgad: enables, IPI with Itgb2 PMID:1672643
- Tgfb1: enables, IDA PMID:18406405
- Kat5: enables, IPI with Apbb1, RGD:736021 PMID:11441186
- Dab2ip: enables, ISS; ISO
- Ppp4c: enables, IDA PMID:10769191
- Homer1: enables, IPI with Homer2 PMID:9727012
- Tgfbr1: enables, IPI with Tab1, Cd2ap PMID:16617054; IMP PMID:8272871
- Erbb2: enables, IPI with RGD:736142 PMID:16168116; IPI with Egfr PMID:16769812
- Uba3: enables, IMP PMID:11818503
- Tradd: enables, IPI with Bag4, Tnfrsf1a PMID:12786973; IPI with Traf2, Tnfrsf1a PMID:15590916
- Ppp2r2a: enables, IPI with Ppp2ca, Mapt PMID:11032905
- Insr (insulin receptor): enables, IPI with Insr PMID:3516142; ISO
- Gabra6 (gamma-aminobutyric acid type A receptor subunit alpha6): enables, IPI with Gabrb2, Gabrb3, Gabra1, Gabrd PMID:14713300; IPI with Gabrb2, Gabrb3, Gabra1, Gabrg2 PMID:14713300
